# reproductive system

Organism: Caenorhabditis elegans
Source: WormBase anatomy annotations
Further genes annotated only to more specific terms: 11339

Genes expressed here (8):
- mcp-1 (GDP-D-glucose phosphorylase 1): partial, WBPaper00038353
- sec-10 (Exocyst complex component 5): WBPaper00045906
- aat-1 (Large neutral amino acids transporter small subunit 1): WBPaper00006525; WBPaper00060013
- rib-1 (Exostosin-1 homolog): WBPaper00050624
- aak-2 (5'-AMP-activated protein kinase catalytic subunit alpha-2): WBPaper00055337
- aly-2 (Chromatin target of PRMT1 protein C-terminal domain-containing protein): WBPaper00041419
- lev-10 (CUB domain-containing protein): WBPaper00064181
- eol-1 (Decapping nuclease): WBPaper00045830

Genes expressed here: WBPaper00006525 (594):
grl-4, daf-41, miz-1, rol-3, pifk-1B, emb-9, dre-1, eif-3.B, fbp-1, C17H12.11, tag-18, unc-26, ZK632.12, cul-3, rskn-2, ampd-1, kin-32, sago-1, cbs-1, srpa-68, W08F4.3, sym-4, cup-5, sel-9, lonp-1,
rnf-145, T23B12.6, dsh-1, dnj-27, ketn-1, fath-1, cyk-4, dgk-1, Y73E7A.3, atp-3, pals-26, sre-24, ccdc-47, cra-1, aldo-1, fmo-4, kars-1, grd-12, tre-4, C05D11.5, sec-5, bli-4, rbm-26, stn-1, clh-6,
nduf-9, T23G5.2, cdc-25.2, rps-29, let-754, hsp-4, cerk-1, hmg-1.2, W09C5.1, T26E3.4, rpl-24, cwc-15, lbp-5, ced-12, ephx-1, dnj-7, nra-4, vps-36, D1054.1, sams-3, C02F12.5, nhr-20, mnr-1, viln-1, unc-6,
ipla-6, nonu-1, ZC373.5, cpt-1, dhhc-4, mig-10, rpy-1, chin-1, F56C11.3, wdr-23, tns-1, tag-123, calu-1, pptr-2, sdhb-1, F33H2.3, cex-1, mig-38, nrd-1, ham-3, pat-2, cls-1, T10F2.2, F20D6.11, nuo-3,
pad-1, nas-38, sel-5, set-1, F53E10.1, ppk-1, sma-2, djr-1.2, obr-4, ptb-1, lias-1, glrx-10, lrp-2, spin-1, paqr-1, cdc-73, R04F11.5, unc-52, F53E4.1, rpl-10L, rsp-1, fbl-1, lhpp-1, let-502, ubc-20,
gid-8, F08G12.1, ccm-3, C13F10.7, rpl-7A, srbc-58, mut-7, let-92, atx-3, lin-10, nas-19, C16C10.4, nhl-1, ccch-1, amph-1, adss-1, sucg-1, srab-13, cpna-2, acl-8, eif-6, pdi-6, far-6, T04A6.2, idh-1,
cbpl-1, pqbp-1.1, hinf-1, soap-1, siah-1, tag-243, paa-1, Y41D4A.4, sul-3, mrpl-16, cts-1, sra-14, ttc-4, C38H2.2, C30F12.2, rps-4, srd-15, tre-3, gcy-28, twk-6, rpl-32, eif-2gamma, lat-1, rpt-3, maea-1,
let-653, ttyh-1, F37H8.5, his-2, M04F3.4, mif-3, atn-1, moc-1, btbd-10, tre-2, kel-3, ctsa-1.1, pbrm-1, rpl-17, gst-4, ztf-7, mecr-1, C08B6.8, C18F10.7, M106.3, Y82E9BR.14, hlh-30, yju-2, gpa-10, pck-2,
srb-16, best-3, hosl-1, abts-1, lmbr-1, tceb-3, T22D1.3, sams-5, ost-1, mlc-5, madd-2, tsg-101, cnb-1, eif-3.E, epn-1, swan-2, arl-8, T03F6.3, tep-1, sir-2.2, egli-1, frl-1, gale-1, F35A5.8, plp-1,
pes-7, Y102A11A.2, lgc-34, pod-2, rpl-19, T10B11.6, gex-5, col-89, gid-1, vps-37, ndk-1, nhr-148, let-19, snx-1, bcat-1, F07A11.4, pitr-3, vps-52, crim-1, glb-18, C50D2.2, ogdh-1, gfat-1, C05C10.3, F52D10.2,
lpin-1, hphd-1, gspd-1, tbh-1, tmem-189, dys-1, nmy-1, ZK512.2, dlat-1, spk-1, lnkn-1, sknr-1, uig-1, pde-2, tag-96, F10E7.5, snb-1, nas-37, rege-1, mdt-15, ntfc-1, unc-83, E02D9.1, mes-6, ZC317.1,
Y37E11B.5, gpd-2, F16A11.1, srr-6, tps-1, tpa-1, W01A11.1, ddo-3, dct-6, ddr-2, vha-8, dgk-4, scd-1, rpn-7, acl-4, prdx-2, pole-3, mstr-1, Y48C3A.1, kin-19, T24H10.1, gon-1, dnj-11, atg-3, folt-1,
sra-13, pyk-1, C54D10.10, arr-1, eif-1.A, isp-1, srh-15, git-1, tps-2, ZK795.3, ceh-48, C09E9.1, prps-1, csn-5, tes-1, cox-17, lin-1, F38A1.8, repo-1, pdhb-1, nmy-2, dcap-1, vps-2, ttn-1, qua-1,
let-418, clh-5, cth-2, nas-27, glna-2, ceh-74, srab-5, cest-31, gpa-7, dog-1, grl-14, vha-16, nprt-1, lin-13, dpf-2, rpl-34, hmp-1, hsb-1, bris-1, vps-32.1, Y54F10AL.1, imph-1, hrg-13, K08E7.8, acl-14,
tatn-1, vtip-1, alg-1, R07G3.8, snap-1, syf-1, fubl-1, F23F1.5, pat-12, grl-25, best-13, pptr-1, adk-1, mccc-1, rpl-11.2, C29G2.2, asna-1, K09A9.6, ostd-1, klu-1, bet-1, syx-5, Y32H12A.8, abce-1, tent-5,
nmt-1, atp-2, F53B1.2, nono-1, ldh-1, peli-1, oga-1, gsp-2, tag-196, rle-1, lis-1, exc-6, rab-6.2, C32F10.8, erp-44.1, gsnl-1, F39H11.1, rgl-1, rpl-28, sahd-1, unc-78, arf-1, anmt-1, F36D4.5, T28D6.4,
toe-4, rpl-12, C16C10.1, sec-22, abch-1, rpt-2, mboa-1, prel-1, scav-3, rer-1, spp-10, Y54G2A.18, fkb-6, acs-20, adah-1, tbc-11, vps-45, cdgs-1, did-2, rgs-1, Y38E10A.2, unc-94, snr-5, pnk-4, mvk-1,
nas-22, ckb-2, mct-6, K10B3.1, rtfo-1, rpn-8, mkk-4, ivd-1, unc-63, slc-5A12, B0272.3, pld-1, eif-2Bepsilon, nuo-2, dnj-12, gyg-1, Y47G6A.7, rab-30, C39F7.1, hmg-11, kdin-1, ife-4, ppk-2, gck-2, ztf-2,
mthf-1, vps-13A, erd-2.1, cfim-2, rund-1, sqst-1, slo-2, octr-1, cnnm-3, asm-1, nstp-4, jhdm-1, sup-12, hum-5, F47B7.2, T28D9.1, nas-39, fhod-1, pgp-3, pgm-1, nte-1, hel-1, smo-1, C03A3.2, tli-1,
mlp-1, ddx-17, R12E2.13, lin-28, gpdh-2, rps-27, dis-3, rom-1, cal-4, clp-9, syf-3, C10G8.8, lbp-1, ttc-7, C17H11.6, R11.3, copb-1, idha-1, copd-1, krr-1, T26C12.1, Y53C12B.1, rab-1, ceh-88, cdh-4,
larp-1, hpo-11, ntl-2.1, pat-4, let-2, soc-2, hum-1, pars-2, rap-1, sft-4, tyra-3, rhr-1, mig-6, zipt-17, vrk-1, glod-4, C11D2.4, chup-1, plx-1, myrf-1, D2045.9, ipla-1, tmie-1, metl-1, ptl-1,
C23H4.6, shc-1, nhr-112, tsn-1, Y75B8A.7, epc-1, uaf-2, R07E5.7, rpn-5, ZK829.7, gly-3, vig-1, rsp-8, sftb-2, grl-15, scav-2, erm-1, mfb-1, cash-1, mboa-6, gsp-1, cav-2, tnt-2, atg-2, enol-1,
spot-1, klp-20, atgl-1, yop-1, tag-52, tkt-1, sre-56, C29H12.2, wts-1, gsr-1, tin-44, haf-7, cdr-2, cubn-1, F19B6.1, mcm-2, tbb-2, orai-1, nol-6, bltp-3B, ccb-1, cids-1, elo-3, idhb-1, zyx-1,
mai-2, Y54E2A.4, rnr-1, T22C1.6, cul-5, rap-2, rpt-5, copa-1, ept-1, tbc-10, xbx-6, rbm-28, mrp-2, F35D11.3, frm-4, got-1.2, erfa-3, T04A6.1, prmt-1

Genes expressed here: WBPaper00042262 (6):
- dmd-6 (DM domain-containing protein)
- fkh-7 (Fork-head domain-containing protein)
- sox-2 (HMG box domain-containing protein;Transcription factor sox-2)
- nurf-1 (Bromo domain-containing protein;Bromodomain-containing protein;DDT domain-containing protein;Nucleosome-remodeling factor subunit NURF301;Nucleosome-remodeling factor subunit NURF301-like)
- nhr-46 (Nuclear Hormone Receptor family)
- unc-62 (Homeobox protein unc-62)

Identifier: WBbt:0005747
Parent terms: is a Organ system
Child terms with annotated genes: gonad (4681); germ line (8408); muscle of the reproductive system (554); sex organ (4560)
